GO term: 3'-UTR-mediated mRNA stabilization
Species: Arabidopsis thaliana
Database: Gene Ontology annotations
Description: An mRNA stabilization process in which one or more RNA-binding proteins associate with the 3'-untranslated region (UTR) of an mRNA.
Identifier: GO:0070935
Synonyms: 3'-untranslated region-mediated mRNA stabilization
Parent terms: is a mRNA stabilization
Aspect: biological process
Evidence codes: IDA direct assay

Genes annotated directly (1):
- AT2G17975 (zinc finger (Ran-binding) family protein): acts upstream of or within, IDA PMID:28174577
